Organism: Mus musculus
Source: Enrichr library TargetScan microRNA 2017
Set type: predicted targets of a microRNA
Resource: http://www.targetscan.org/

Genes (1762):
Aadacl3, Aagab, Aak1, Loricrin, Abca1, Abca3, Abcb5, Abcc1, Dcc, Abcd2, Abcd4, Abhd13, Abhd2, Abl2, Abtb3, Acaca, Acsl4, Acsl6, Actbl2, Actn2, Actr2, Acvr1c, Acvr2a, Adam12, Adam23,
Adam9, Adamts14, Adamtsl1, Adat2, Adcy1, Adcyap1, Adcyap1r1, Add2, Adgrg2, Adh5, Adipoq, Adpgk, Adrb2, Adrb3, Aff2, Agfg1, Aggf1, Agk, Ago4, Agpat3, Agpat4, Agps, Agtrap, Ahcyl2, Ahnak,
Aif1l, Ak2, Ak5, Akap6, AKR1C3, Akr1e1, Alcam, Aldh4a1, Alg10, Alkbh1, Alx4, Amer1, Amot, Anapc7, Angpt1, Ank, Ankfy1, Ankhd1, Ankrd12, Ankrd34a, Ankrd34b, Ankrd34c, Ankrd37, Anks1b, Ano3,
Ano5, Ano6, Anp32e, Antxr2, Aoc3, Ap4e1, Ap5m1, Ap5z1, Apaf1, Aph1a, Apool, App, Arfgap2, Arfgap3, Arhgap12, Arhgap24, Arhgap27, Arhgap28, Arhgap31, Arhgap5, Arhgef12, Arhgef18, Arhgef38, Arhgef7, Arid2,
Arid5b, Ark2c, Arl13b, ARL17A, Arl6ip1, Arl8b, Armc1, Armc8, Armcx6, Arnt2, Arpp19, Arsi, Asap1, Asb7, Asph, Astn1, Asz1, Atad2b, Atp11a, Atp1b4, Atp2a2, Atp2b3, Atp6ap2, Atp6v0e2, Atp6v1b2,
Atp7b, Atp8a1, Atp8b4, Atp9a, Atpaf1, Atpsckmt, Atrnl1, Atxn1, Atxn10, Azi2, B3galt6, B3gat1, B3gnt5, B3gnt9, B4galt1, Bace2, Bach2, Bahcc1, Bbx, Bcap29, Bcat1, Bckdhb, Bcl2l1, Bcl2l11, Bclaf1,
Bclaf3, Bean1, Best3, Bet1, Bet1l, Bicd2, Bloc1s5, Bmf, Bmpr2, Bnc2, Bnip2, Bnip3l, Brf2, Brwd1, Brwd3, Bsn, Bspry, Btbd7, Btf3, BTN3A2, C10ORF10, C10ORF76, C11ORF45, C11ORF58, C11ORF70,
C11ORF87, C14ORF119, C15ORF48, C15ORF52, C15ORF53, C16ORF45, C16ORF46, C16ORF70, C16ORF71, C16ORF82, C17ORF99, C18ORF63, C1galt1, C1ORF116, C1ORF43, C1ORF74, C1ORF94, C1qtnf4, C20ORF203, C22ORF23, C2ORF68, C2ORF88, C3ORF52, C3ORF70, C5ORF24,
C5ORF38, C5ORF47, C5ORF51, C5ORF64, C6ORF89, C7ORF57, C8ORF34, C8ORF46, C9ORF40, C9ORF85, Ca13, Ca5b, Cables1, Cabp5, Cacna1d, Cacna1e, Cacnb4, Cacng7, Cadm2, Calm1, Calm3, Calml4, Camk2a, Camk4, Camkk1,
Camsap1, Capn2, Cask, Castor1, Casz1, Cat, Cbln3, Cbx5, Ccdc141, Ccdc174, Ccdc18, Ccdc186, Ccdc34, Ccdc68, Ccdc80, Ccdc85c, Ccer1, CCL18, Ccl7, Ccm2, Ccn4, Ccnd2, Ccnj, Ccnjl, Ccnt2,
Ccp110, Ccpg1, Ccser1, Ccser2, Cd200r1, Cd300lg, Cd4, Cd40lg, Cd83, Cd8a, Cd96, Cdc14a, Cdc14b, Cdc42bpa, Cdcp1, Cdh13, Cdh5, Cdh6, Cdk2ap1, Cdv3, Cdyl, Celf1, Celf2, Celsr2, Cemip,
Cenpc1, Cep112, Cep120, Cep44, Cep55, Cep85l, Cerk, Cers2, Cers6, Cert1, Cfap65, Cgnl1, Chd1, Chd9, Chm, Chn1, Chn2, Chrng, Chst15, Chtf8, CHURC1-FNTB, Cibar2, Clcc1, Clcf1, Clcn3,
Clcn5, Cldn10, Cldn16, Cldn4, Clip3, CLLU1, Clmn, Cln8, Cltb, Clvs1, Cmc4, Cmklr1, Cmpk1, Cnksr3, Cnnm2, Cnnm4, Cntn3, Cntnap3, CNTNAP3B, Col12a1, Col19a1, Col4a3, Col4a4, Col8a2, Commd6,
Commd8, Coq10b, Coq9, Cpa4, Cpap, Cpeb4, Cpm, Cpne3, Cpox, Cpped1, Cpsf6, Cptp, Creb1, Creb3l2, Creb5, Crebzf, Creg2, Crem, Crlf3, Csde1, Csnk1g1, Csrnp3, Ctdspl, Ctdspl2, Cttnbp2nl,
Cul5, Cxadr, Cxcl13, Cxcl5, Cyb561, Cyb561d1, Cyb5r2, Cyfip1, Cyp19a1, Ahrr, Cyp2u1, CYP4A11, Cyp4v3, Cyth1, Cyth3, D5Ertd579e, D630045J12Rik, Dab2, Dag1, DAZ1, DAZ2, DAZ3, DAZ4, Dazap2, Dbh,
Dbn1, Dcaf12, Dcaf5, Dcaf8, DCD, Dchs1, Dclk1, Dcn, Dcp1a, Dcun1d2, Dcun1d4, Dcun1d5, Dcx, Ddah1, Ddx25, Def8, Dele1, Dennd4c, Dennd5b, Denr, DEPDC4, Derl3, Desi1, Desi2, Dffb,
Dhcr24, DHRS12, Dhx33, Dhx36, Dicer1, Dip2b, Dip2c, Disc1, Dixdc1, Dkk2, Dlat, Dleu7, Dlg1, Dlg3, Dmc1, Dmkn, Dmtf1, Dmxl1, Dnaaf3, Dnajc21, Dnajc27, Dnajc5, Dnal1, Dnm1l, Dock2,
Dph2, Dpp10, Dpy19l3, Dpy19l4, Dpysl5, Dtna, Dtwd2, Dusp3, Dusp8, Dync1li1, Dync1li2, DYNLT1, Dyrk2, Dyrk3, E2f3, Ece1, Edem3, Edn3, Ednrb, Eea1, Efcab14, Efnb3, Efr3b, Egflam, Egln2,
Ehf, Eif1ax, Eif2a, Eif2b2, Eif2s1, Eif4e3, Eif4ebp2, Eif4enif1, Elavl2, Elk4, Elmo1, Elmod2, Eln, Elovl2, Elovl4, Elp3, Enah, Enam, Enoph1, Enox2, Hlf, Epb41l4b, Epdr1, Epha2, Epha8,
Ephb1, Erbin, Erc1, Erc2, Eri2, Erlin2, Ermp1, Ern1, Esco1, Esr1, Etnk1, Etv1, Etv5, Eva1a, Exoc3l4, Exoc5, Exog, Eya1, F9, Fabp5, Faf1, Faf2, Fam117b, Fam120c, Fam167a,
Fam168b, Fam169a, Fam181b, Fam184a, Fam204a, Fam217b, Fam221a, Fam53b, Fam72a, FAM72B, FAM72D, Fas, Fate1, Faxc, Fbrs, Fbxl19, Fbxl20, Fbxl22, Fbxo21, Fbxo22, Fbxo28, Fbxo43, Fbxo45, Fbxo9, Fgb,
Fgd4, Fgf1, Fgf11, Fgf15, Fgf7, Fgf9, Fgfr2, Fhl3, Fhod3, Fig4, Filip1l, Flg2, Fli1, Flrt3, Fmnl3, Fmo2, Fndc3a, Fntb, Focad, Foxd4, FOXD4L1, FOXD4L3, FOXD4L6, Foxe1, Foxn2,
Foxo1, Foxp3, Foxq1, Frem2, Frmd4a, Frmd5, Frmd6, Frmd7, Frmpd4, Frrs1, Fry, Frzb, Fsip1, Fstl5, Fuom, Fzd3, Fzd5, Fzd7, G0s2, Gab1, Gab2, Gabbr1, Gabpa, GABPAP, Gabra1,
Gabra3, Gabra5, Gabrb2, Gabrb3, Gabre, Gabrg1, Gabrg3, Gadl1, Galnt10, Galnt14, Galnt7, Gan, Gapt, Gas2, Gas7, Gask1b, Gcsam, Gdap1, Gdap2, Gdpd5, Gfap, Gfer, Gfra1, Ggact, Ggct,
Ggnbp2, Gimap8, Gja3, Gjb4, Gle1, Glg1, Glis2, Gls, Glt8d1, Glyatl3, Glyr1, Gm13377, Gnb3, Gng12, Gnl3l, Gnptg, Gnrhr, Golga7b, Golt1b, Gopc, Gorab, Gp5, Gpat4, Gpatch8, Gpc6,
Gpd1, Gpr107, Gpr12, Gpr137c, Gpr55, Gpr65, Gpr82, Gprin1, Gpx6, Gpx8, Gramd1c, Grb14, Grem2, Grhl2, Gria1, Gria2, Grin2a, Grm4, Gse1, Gsg1l, Gsk3b, Gskip, Gstm4, Gtf3c3, Gtpbp2,
Gucy1a1, Gucy1b1, Gys2, H2ap, Hacd3, Hace1, Hapln3, Hdac8, Hdac9, Hdhd2, Heca, Hectd2, Hectd4, Hecw2, Heg1, Hemk1, Hepacam, Hephl1, Hes2, Hey2, Hhat, Hhla1, Hic2, Hipk4, Hira,
HIST1H2BD, Hivep1, Hjv, HLA-DPA1, Hlcs, Hltf, Hmga2, Hmgb3, Hmgn2-ps1, Hnf1a, Hnf4g, Hnrnpc, Hnrnph3, Hoga1, Homer2, Cpd, Hook1, Hook3, Hormad1, Hoxa3, Hoxc5, Hps3, Hrh4, Hs3st5, Hs6st3, Hspb7,
Htr2c, Htt, Hunk, Hycc2, Iapp, Ibtk, Ift140, Igdcc4, Igf1, Igf1r, Igf2, Igfbp5, Igsf5, Il10ra, Il11, Il18r1, Il1r1, Il1rap, Il31ra, Impa1, Impact, Insig2, Insl6, Ints11, Ipo9,
Ipp, Iqsec1, Iqsec3, Irak1, Irak3, Ireb2, Irf4, Irs1, Isl2, Isx, Itch, Itga9, Itgav, Itgb1, Ivns1abp, Jade1, Jak2, Jcad, Jph1, Jph2, Jph3, Jrk, Kalrn, Kansl1l, Kat7,
Katnbl1, Kbtbd3, Kcna6, Kcnab1, Kcnb1, Kcnc1, Kcne1, Kcnh2, Kcnj2, Kcnj4, Kcnj6, Kcnk2, Kcnma1, Kcnq3, Kcnq5, Kdelr2, Kdelr3, Kdm5a, KIAA1147, KIAA1324, KIAA1522, Kif11, Kif1a, Kif3a, Kif3b,
Kirrel2, Klf13, Klf17, Klhdc10, Klhl14, Klhl2, Klhl23, Klhl3, Klhl30, Klhl4, Kmt5b, Kpna1, Krtap6-3, Ksr2, Lacc1, Lad1, Lamb3, Lamc3, Lamtor4, Lancl1, Large1, Larp1, Larp1b, Larp4, Larp7,
Lclat1, Lcor, Lcorl, Ldhd, Dld, Ldlrap1, Lep, Leprot, Lepr, Lgals8, Lgi2, Lhfpl3, Lifr, Lig4, Limch1, Limd2, Lims1, LIMS3, LIMS4, Lin52, Lin7c, Lipg, Litaf, Llgl1, Lmo4, Lmod1,
Lmx1a, Lmx1b, Loxhd1, Lpp, Lratd1, Lrch2, Lrif1, Lrig3, Lrp12, Lrp1b, Lrp4, Lrp8, Lrrc1, Lrrc17, Lrrc57, Lrrc58, Lrrc59, Lrrc8b, Lrrc8c, Lrrcc1, Lrrk2, Lrrtm3, Lsamp, Ltb4r1, Ltbp2,
Lypla1, Lypla2, Lyrm2, Lysmd3, Lzts3, Macc1, Macrod2, Maf, Magt1, Maml1, Man1a, Map3k1, Map3k2, Mapk1, Mapk1ip1l, Mapk8ip3, Mapkap1, Ebf3, Mapt, Mark4, Masp1, Mat2a, Mat2b, Mau2, Mavs,
Mbd2, Mbnl1, Mboat1, Mcfd2, Mcl1, Mcm2, Mcm9, Mcph1, Mcts1, Mdfic, Meak7, Med13, Mef2a, Mef2c, Megf11, Hgf, Metap1, Mettl21c, METTL2A, METTL2B, Mfap3l, Mfsd2a, Mgat4a, Mgll, Mia3,
Mib1, Mid2, Mief1, Mims2, Mindy2, Minpp1, Mis18bp1, Mlph, Mmd, Mmp10, Mme, Mmp13, Mmut, Mnt, Mob1a, Mob1b, Mob3b, Mob3c, Mobp, Mon2, Mospd2, Mpdu1, Mppe1, Mprip, Mpzl1,
Mpzl3, Mreg, Mrpl17, Mrpl19, Mrps33, Mrps6, Mrps7, Mms19, Ms4a1, Ms4a4a, Msantd4, Msl2, Msl3, Mtfr1l, Mthfd2l, Mtpn, Muc20, Mustn1, Mvb12b, Myo16, Myo5a, Myo5c, Myo9b, Mypop, N4bp2l1,
Naa30, Nacc2, Nalcn, Nanp, Nap1l1, Napepld, Nat8l, Ncapg, Ncbp1, Ncor1, Ndfip2, Drg1, Ndufa7, Ndufaf5, Ndufb4, Nedd4, Negr1, Nek1, Neo1, Net1, Neurl1a, Neurl4, Nexmif, Nexn, Nfam1,
Nfat5, Nfe2l2, Nfya, Nherf2, Nhlh2, Nhs, Nin, Nipsnap1, Nipsnap3b, Nkapl, Nkd1, Nkx3-1, Nlgn1, Nmd3, Nme9, Nog, Nol8, Nom1, Notch3, Nova1, Npnt, Npr3, Nptn, Npy2r, Nr1i2,
Nr2c2, Nr4a3, Nras, Nrcam, Nrep, Nrxn1, Nrxn3, Nsd2, Nsd3, Nsf, Nsfl1c, Nsl1, Nsmce3, Nsmf, Nt5dc1, Nt5dc3, Ntaq1, Ntf3, Ntrk2, Nubpl, Nucks1, Nudt11, Nudt12, Nudt16l1, Nudt19,
Nudt4, Nup107, Nup210, Nup50, Nxph3, Oaf, Oga, Ogn, Oit3, Olah, Onecut2, Opa3, Opalin, Opcml, Opn5, Oprk1, Oprm1, Or4n4, Orc5, Osbpl2, Osm, Ostm1, Otud4, Oxct1, Oxgr1,
P2rx7, Pabir2, Pabpc4l, Pafah1b1, Paip1, Paip2, Pak4, Pak5, Pakap, Pank1, Papola, Paqr7, Paqr8, Paqr9, Pard3b, Parp14, Parpbp, Parva, Patl1, Patl2, Pax6, Pax7, Pax8, Pbld1, Pcdh11x,
PCDH11Y, Pcdh17, Pcdh18, Pcdh19, Pcdhb4, Pclo, Pcmtd2, Pcnp, Pcyt1b, Pdcd2, Pde11a, Pde12, Pde4d, Pde4dip, Pde5a, Pde8a, Pdgfd, Pdk3, Pdlim5, Pdpk1, Pds5a, Pdxk, Pdzd2, Peg10, Perp,
Pex12, Pex2, Pfkfb2, Pgr, Phactr2, Phactr3, Phc3, Phf1, Phf14, Phf19, Phf20l1, Phf3, Phf6, Phka1, Phkb, Phlda3, Phlpp1, Phyhip, Pi15, Pi4k2b, Pigh, Pigx, Pik3ap1, Pik3c2a, Pikfyve,
Pip4k2a, Pip4p1, Pisd, Pithd1, Pitpnm1, Pkdrej, Pkhd1, Pkia, Pknox1, Plaa, Plagl2, Plcb4, Plce1, Plcxd3, Plekha5, Plekha7, Plekhf2, Plekhm3, Plekhs1, Plet1, Plpp5, Plxna1, Plxnc1, Pmepa1, Pmpcb,
Pofut1, Poglut2, Pole3, Pot1a, Pou2f1, Pou4f1, Ppargc1a, Ppat, Ppie, Ppil6, Ppip5k2, Ppm1a, Ppm1d, Ppm1e, Ppm1l, Ppp1r13b, Ppp1r2, Ppp1r3b, Ppp2ca, Ppp2cb, Ppp2r2a, Ppp2r5d, Ppp2r5e, Ppp3cb, Ppp3r1,
Ppp3r2, Prdm1, Prdm6, Prdm9, Prelp, Prep, Prepl, Prkab2, Prkar2b, Prkcq, Prkd3, Proser2, Prpf40a, Prr14l, Prr15, Prr5l, Prrg4, Psat1, Psd3, Psma5, Psmb11, Psme3, Psme4, Psph, Ptar1,
Ptbp2, Ptbp3, Ptgfr, Ptgr2, Ptgr3, Ptk2, Ptp4a1, Ptpn1, Ptpn14, Ptpn2, Ptpn21, Ptpn22, Ptpn3, Ptpn5, Ptpru, Pura, Pus7, Tns1, Qki, Rab11a, Rab11fip2, Rab15, Rab18, Rab23, Rab27b,
Rab30, Rab38, Rab3b, Rab6b, Rab9b, Rabep1, Rabgap1, Rabl6, Racgap1, Rad51b, Rad52, Ranbp17, Rap1a, Rap1gds1, Rapgef5, Raph1, Rasal2, Rasgrp3, Rasl12, Rassf2, Raver2, Rbak, Rbbp4, Rbbp9, Rbfox1,
Rbfox2, Rbm14, Rbm33, Rbm7, Rc3h1, Rdh10, Reep2, Reep3, Reep5, Reg4, Reps2, Ret, Rffl, Rgs12, Rgs21, Rgs4, Rgs7bp, Rhbdd1, Rhobtb1, Rhof, Ribc1, Ric1, Ric3, Ric8a, Rimbp2,
Rimklb, Rims2, Riok2, Rmnd5a, Rmp64, Rnasel, Rnd2, Rnf11, Rnf111, Rnf125, Rnf135, Rnf150, Rnf169, Rnf34, Rnft1, Rngtt, Rnmt, Rnpepl1, Rorb, Rpap1, Rpap2, Rpgrip1l, Rprd1a, Rps6ka1, Rps6ka2,
Rps6ka3, Rps6ka6, Rps6kb1, Rpusd4, Rragb, Rreb1, Rrp15, Rrp36, Rs1, Rspo2, Rubcn, Rufy1, Rundc1, Runx1t1, Rwdd4a, S100A11P1, Samd8, Sar1b, Sbds, Sbf1, Sbno2, Scaf11, Scamp3, Cd36, Scarb1, Scfd2,
Scn11a, Scn2a, Scn2b, Scn3b, Scn4a, Scn4b, Scn9a, Sdc3, Sdhd, Sec13, Sec24c, Secisbp2, Sema3f, Sema6d, Senp7, Septin11, Septin3, Septin8, Serp1, Sestd1, Setd3, Setd5, Setd6, Setd7, Setx,
Sfmbt2, Sfrp2, Sgcd, Sgms2, Sgsm1, Sgtb, Sh3bp5l, Sh3kbp1, Sh3pxd2a, Sh3rf3, Sh3tc2, Shank2, Shc3, She, Shisa6, Shisa7, Shoc2, Shroom4, Shtn1, Sidt1, Sik1, Sike1, Sir2l1, Siral2, Sirt2,
Six4, Ska1, Ski, Slamf6, Slc12a8, Slc18a2, Slc19a3, Slc1a2, Slc20a2, Slc22a23, Slc22a5, Slc24a2, Slc24a4, Slc25a10, Gda, Slc25a17, Slc25a27, Slc25a32, Slc25a36, Slc26a11, Slc26a2, Slc26a4, Slc26a9, Slc2a3, Slc30a8,
Slc35a2, Slc35a4, Slc35e2, SLC35E2B, Slc35f1, Slc36a1, Slc37a2, Slc38a3, Slc39a10, Slc39a14, Slc41a2, Slc45a2, Slc49a4, Slc4a7, Rft1, Slc5a12, Slc5a3, Slc61a1, Slc6a1, Slc6a14, Slc7a11, Slc7a6, Slc8a1, Slc9a1, Slc9a2,
Slc9a9, SLCO1A2, Slco3a1, Slco5a1, Slfn5, Slit1, Slitrk4, Slitrk6, Slk, Smad4, Smarcc1, Smc1a, Smyd1, Smyd4, Sntb2, Snx15, Snx27, Snx9, Soat1, Socs4, Sorbs1, Sorbs2, Sorcs1, Sorcs3, Sos1,
Sox11, Sp1, Spag9, Spata13, Spata6, Spata6l, SPATA8, Spats2l, Spcs1, Spef2, Spock1, Spock2, Spon1, Sptbn1, Sptssa, Src, Srd5a1, Srgap1, Srgap2, Srrm4, Srsf10, Srsf2, Ss18l1, Ssx2ip, St3gal1,
St3gal2, St6gal2, St7l, St8sia1, St8sia2, St8sia3, Stac, Stag2, Stau1, Stau2, Stim2, Stk10, Stk26, Stk32a, Stk32b, Stk35, Stk40, Stn1, Stpg1, Strbp, Stxbp5, Stxbp5l, Styx, Sub1, Sulf1,
Sumo3, Susd5, Sv2b, Sycp2, Syn2, Syncrip, Syngap1, Synpo2, Synpr, Sys1, Syt1, Syt4, Sytl5, Taf8, Tafa4, Tafa5, Tanc2, Tank, Taok1, Taok2, Tatdn2, Tax1bp1, Tbc1d1, Tbc1d22a, Tbc1d24,
Tbc1d30, Tbc1d8b, Tbl1xr1, Tbx4, Tcea1, Tceal6, Tceanc, Tcerg1, Me1, Tdrd5, Tef, Tenm1, Tent2, Terf1, Terf2ip, Tex2, Tfap2b, Tfcp2, Tfeb, Tfg, Tfpi2, Tfrc, Tgfa, Thap12, Thap2,
Them6, Thg1l, Thoc2, Thsd4, Tial1, Timm13, Timm9, Tjap1, Tkfc, Tm7sf3, Tmbim6, Tmc2, Tmed2, Tmed7, TMEM110-MUSTN1, Tmem164, Tmem170b, Tmem214, Tmem242, Tmem255a, Tmem33, Tmem35b, Tmem38b, Tmem41b, Tmem64,
Tmem65, Tmod2, Tmtc2, Tmtc3, Tnfaip1, Tnfaip8, Tnfrsf1b, Tnfrsf9, Tnfsf4, Tnfsf9, Tnni1, Tnpo1, Tnrc6a, Tob2, Tom1l2, Tor1aip2, Tox3, TPD52L3, Tpk1, Tprg1, Tra2b, Traf1, Traf3, Tram2, Trappc2,
Trdmt1, Trdn, Trem1, Trib1, Trim33, Trim34a, Trim44, Trim46, Trim58, TRIM6-TRIM34, Trim7, Trim9, Trpa1, Trpm6, Tspan14, Tspan2, Tspan8, Ttc19, Ttc22, Ttc33, Ttc7b, Ttll12, Ttpal, Ttyh3, Tuba8,
Tubb1, Tusc1, Tut7, Txlna, Txnrd2, U2surp, Uap1, Ube2d2a, Ube2e1, Ube2e3, Ube2g2, Ube2v2, Ubfd1, Ubl3, Ubqln1, Ubqln2, Ubr7, Ubtd1, Ubtf, Uchl5, Uck1, Uck2, Uhmk1, Unc13c, Unc5c,
Unc5d, Unc80, Uprt, Uqcrb, Usf3, Usp1, Usp14, Usp34, Usp46, Usp47, Usp53, Usp7, Utrn, Uty, Vamp3, Vamp4, Vash2, Vax1, Vcam1, Vcpip1, Vegfc, Vopp1, Vps13a, Vps26b, Vps33a,
Vps35, Vps36, Vps37a, Vps4b, Vps53, Vsig10l, Vta1, Vti1a, Vwa8, Wbp1l, Wdcp, Wdfy1, Wdr33, Wdr36, Wipf1, Wipf3, Wnt2, Xcr1, Xiap, Xpo4, Xpo6, Xpr1, Xrn1, Xrra1, Xylb,
Xylt1, Yaf2, Yipf6, Zbtb1, Zbtb34, Zbtb38, Zbtb44, Zc3h11a, Zc3h12c, Zc3h6, Zc3hav1, Zcchc9, Zdhhc17, Zdhhc3, Zdhhc6, Zdhhc7, Zeb2, Zfand5, Zfp12, Zfp146, Zfp24, Zfp280c, Zfp326, Zfp445, Zfp507,
Zfp516, Zfp592, Zfp618, Zfp629, Zfp652, Zfp746, Zfp770, Zfp90, Zfp91, Zfyve1, Zhx1, Zic4, Zik1, Zim3, Zmpste24, Zmym2, ZNF169, ZNF248, ZNF25, ZNF275, ZNF3, ZNF384, ZNF398, ZNF420, ZNF446,
ZNF449, ZNF572, ZNF605, ZNF780A, ZNF781, Znrf3, Zscan30, Zxdc, Zyg11b

Set: mmu-miR-707
